GSC2 (Homo sapiens): relations recorded in curated interaction databases

GSC2 interacts with ALPP (IntAct/BioGRID) [PMID 32296183]; ANXA5 (IntAct/BioGRID) [PMID 32296183]; ASPH (IntAct/BioGRID) [PMID 32296183]; BEST3 (IntAct/BioGRID) [PMID 32296183]; BNIP2 (IntAct/BioGRID) [PMID 32296183]; C19orf47 (IntAct/BioGRID) [PMID 32296183]; C1D (IntAct/BioGRID) [PMID 32296183]; CALM1 (IntAct/BioGRID) [PMID 32296183]; CALM2 (IntAct/BioGRID) [PMID 32296183]; CALM3 (IntAct/BioGRID) [PMID 32296183]; CALR (IntAct/BioGRID) [PMID 32296183]; CDKN2D (IntAct/BioGRID) [PMID 32296183]; CIAO2A (IntAct/BioGRID) [PMID 32296183]; COL8A1 (IntAct/BioGRID) [PMID 32296183]; CRCP (IntAct/BioGRID) [PMID 32296183]; CSNK2A1 (IntAct/BioGRID) [PMID 32296183]; DYRK1B (IntAct/BioGRID) [PMID 32296183]; EGLN3 (IntAct/BioGRID) [PMID 32296183]; EIF5A (IntAct/BioGRID) [PMID 32296183]; ETFDH (IntAct/BioGRID) [PMID 32296183]; FAM221B (IntAct/BioGRID) [PMID 32296183]; FKBP6 (IntAct/BioGRID) [PMID 32296183]; GALNT11 (IntAct/BioGRID) [PMID 32296183]; GCM2 (IntAct/BioGRID) [PMID 32296183]; GTF2H5 (IntAct/BioGRID) [PMID 32296183].
GSC2 interacts with GTSF1L (IntAct/BioGRID) [PMID 32296183]; GUCA1A (IntAct/BioGRID) [PMID 32296183]; GUCY1A2 (IntAct/BioGRID) [PMID 32296183]; HMBOX1 (IntAct/BioGRID) [PMID 32296183]; ISX (IntAct/BioGRID) [PMID 32296183]; KDM6A (IntAct/BioGRID) [PMID 32296183]; KIF14 (BioGRID) [PMID 31586073]; KLHL38 (IntAct/BioGRID) [PMID 32296183]; KRT34 (IntAct/BioGRID) [PMID 32296183]; KRTAP5-9 (IntAct/BioGRID) [PMID 32296183]; LCE3E (IntAct/BioGRID) [PMID 32296183]; LTO1 (IntAct/BioGRID) [PMID 32296183]; MAD2L2 (IntAct/BioGRID) [PMID 32296183]; MAPK9 (IntAct/BioGRID) [PMID 32296183]; MARF1 (IntAct/BioGRID) [PMID 32296183]; MID2 (IntAct/BioGRID) [PMID 32296183]; MORF4L1 (IntAct/BioGRID) [PMID 32296183]; MRPL53 (IntAct/BioGRID) [PMID 32296183]; MRPS23 (IntAct/BioGRID) [PMID 32296183]; NME7 (IntAct/BioGRID) [PMID 32296183]; PACSIN2 (IntAct/BioGRID) [PMID 32296183]; PDE4C (IntAct/BioGRID) [PMID 32296183]; PRKAB2 (IntAct/BioGRID) [PMID 32296183]; PTER (IntAct/BioGRID) [PMID 32296183]; RNF4 (HPRD) [PMID 10822263].
GSC2 interacts with SCAF1 (IntAct/BioGRID) [PMID 32296183]; SDCBP (IntAct/BioGRID) [PMID 32296183]; TIPIN (IntAct/BioGRID) [PMID 32296183]; TNPO2 (IntAct/BioGRID) [PMID 32296183]; TSR2 (IntAct/BioGRID) [PMID 32296183]; UBE2R2 (IntAct/BioGRID) [PMID 32296183]; VCX2 (BioGRID) [PMID 32296183]; XRCC4 (IntAct/BioGRID) [PMID 32296183]; YPEL5 (IntAct/BioGRID) [PMID 32296183]; ZNF444 (IntAct/BioGRID) [PMID 32296183]; ZNF587 (IntAct/BioGRID) [PMID 32296183].